Gene-disease associations from all sources, text mining included, DisGeNET
Organism: Homo sapiens

SHORT STATURE, DEVELOPMENTAL DELAY, AND CONGENITAL HEART DEFECTS: TKT
SHORT STATURE, FACIAL DYSMORPHISM, AND SKELETAL ANOMALIES WITH OR WITHOUT CARDIAC ANOMALIES: BMP2
SHORT STATURE, HEARING LOSS, RETINITIS PIGMENTOSA, AND DISTINCTIVE FACIES: EXOSC2
SHORT STATURE, MICROCEPHALY, AND ENDOCRINE DYSFUNCTION: XRCC4
SHORT STATURE, ONYCHODYSPLASIA, FACIAL DYSMORPHISM, AND HYPOTRICHOSIS SYNDROME: POC1A, PTPRQ
SHORT STATURE, OPTIC NERVE ATROPHY, AND PELGER-HUET ANOMALY: NBAS
SHORT STATURE, RHIZOMELIC, WITH MICROCEPHALY, MICROGNATHIA, AND DEVELOPMENTAL DELAY: ARCN1
SHORT-RIB THORACIC DYSPLASIA 10 WITH OR WITHOUT POLYDACTYLY: IFT172, KRTCAP3
SHORT-RIB THORACIC DYSPLASIA 10 WITH POLYDACTYLY: IFT172
SHORT-RIB THORACIC DYSPLASIA 10 WITHOUT POLYDACTYLY: IFT172, KRTCAP3
SHORT-RIB THORACIC DYSPLASIA 11 WITH OR WITHOUT POLYDACTYLY: WDR34
SHORT-RIB THORACIC DYSPLASIA 13 WITH OR WITHOUT POLYDACTYLY: CEP120
SHORT-RIB THORACIC DYSPLASIA 14 WITH POLYDACTYLY: KIAA0586
SHORT-RIB THORACIC DYSPLASIA 15 WITH POLYDACTYLY: DYNC2LI1
SHORT-RIB THORACIC DYSPLASIA 16 WITH OR WITHOUT POLYDACTYLY: IFT52
SHORT-RIB THORACIC DYSPLASIA 17 WITH OR WITHOUT POLYDACTYLY: TCTEX1D2
SHORT-RIB THORACIC DYSPLASIA 18 WITH POLYDACTYLY: IFT43
SHORT-RIB THORACIC DYSPLASIA 19 WITH OR WITHOUT POLYDACTYLY: IFT81
SHORT-RIB THORACIC DYSPLASIA 19 WITHOUT POLYDACTYLY: IFT81
SHORT-RIB THORACIC DYSPLASIA 20 WITH POLYDACTYLY: INTU
SHORT-RIB THORACIC DYSPLASIA 20/7 WITH POLYDACTYLY, DIGENIC (1 patient): INTU
SHORT-RIB THORACIC DYSPLASIA 4 WITH OR WITHOUT POLYDACTYLY: TTC21B, TTC21B-AS1
SHORT-RIB THORACIC DYSPLASIA 4 WITH POLYDACTYLY: TTC21B, TTC21B-AS1
SHORT-RIB THORACIC DYSPLASIA 5 WITH OR WITHOUT POLYDACTYLY: WDR19
SHORT-RIB THORACIC DYSPLASIA 7 WITH OR WITHOUT POLYDACTYLY: WDR35
SHORT-RIB THORACIC DYSPLASIA 7 WITHOUT POLYDACTYLY: WDR35
SHORT-RIB THORACIC DYSPLASIA 7/20 WITH POLYDACTYLY, DIGENIC: WDR35
SHORT-RIB THORACIC DYSPLASIA 8 WITH OR WITHOUT POLYDACTYLY: WDR60
SHORT-RIB THORACIC DYSPLASIA WITHOUT POLYDACTYLY: IFT140
SHOX-related short stature: SHOX
SHWACHMAN-DIAMOND SYNDROME 2: EFL1
SICK SINUS SYNDROME 1, AUTOSOMAL RECESSIVE: SCN5A, HCN4
SICK SINUS SYNDROME 2 WITH CARDIAC NONCOMPACTION AND ASCENDING AORTA DILATION: HCN4
SICK SINUS SYNDROME 3, SUSCEPTIBILITY TO: MYH6
SIDEROBLASTIC ANEMIA WITH B-CELL IMMUNODEFICIENCY, PERIODIC FEVERS, AND DEVELOPMENTAL DELAY: TRNT1, CRBN
SIDEROBLASTIC ANEMIA, ACQUIRED IDIOPATHIC: COX1
SIFRIM-HITZ-WEISS SYNDROME: CHD4
SIMPSON-GOLABI-BEHMEL SYNDROME, TYPE 2 (disorder): OFD1, PIGA
SINGLETON-MERTEN SYNDROME 1: IFIH1, DDX58
SINOATRIAL NODE DYSFUNCTION AND DEAFNESS: CACNA1D
